bladder urothelial carcinoma
Xenopus laevis, Alliance of Genome Resources disease annotations

A bladder carcinoma that has material basis in transitional cells located in the lining of the bladder.

Identifier: DOID:4006
Parent terms: is a transitional cell carcinoma; is a bladder carcinoma
Evidence codes: IEA electronic annotation

Associated genes (6):
- ca2.L (carbonic anhydrase 2 L homeolog): marker via orthology, IEA based on CA2 (Hsa)
- ca2.S (carbonic anhydrase 2 S homeolog): marker via orthology, IEA based on CA2 (Hsa)
- fgfr3.L (fibroblast growth factor receptor 3 (achondroplasia, thanatophoric dwarfism) L homeolog): marker via orthology, IEA based on FGFR3 (Hsa)
- fgfr3.S (fibroblast growth factor receptor 3 (achondroplasia, thanatophoric dwarfism) S homeolog): marker via orthology, IEA based on FGFR3 (Hsa)
- kdm6a.L (lysine demethylase 6A L homeolog): implicated via orthology, IEA based on KDM6A (Hsa)
- kdm6a.S (lysine demethylase 6A S homeolog): implicated via orthology, IEA based on KDM6A (Hsa)
